GO Biological Process Annotations 2023
Organism: Homo sapiens
Source: Harmonizome
curated annotations of genes with biological processes

IL10, NOG (negative regulation of cytokine activity; Any process that decreases the rate, frequency or extent of the activity of a molecule that controls the survival, growth, differentiation and effector function of tissues and cells. (Gene Ontology, GO_0060302))
NDUFAF7, PRMT6 (peptidyl-arginine omega-N-methylation; The addition of a methyl group onto a terminal nitrogen (omega nitrogen) atom of an arginine residue in a protein. (Gene Ontology, GO_0035247))
CLN3 (regulation of arginine biosynthetic process)
PRKAA1 (regulation of glucosylceramide biosynthetic process; Any process that modulates the frequency, rate or extent of the chemical reactions and pathways resulting in the formation of glucosylceramide. (Gene Ontology, GO_0046317))
OPN3, RAPGEF2 (negative regulation of melanin biosynthetic process; Any process that stops, prevents, or reduces the frequency, rate or extent of the chemical reactions and pathways resulting in the formation of melanin. (Gene Ontology, GO_0048022))
SOD1 (neurofilament cytoskeleton organization; A process that is carried out at the cellular level which results in the assembly, arrangement of constituent parts, or disassembly of cytoskeletal structures comprising neurofilaments and their associated proteins. (Gene Ontology, GO_0060052))
DHX9, MDFIC, RSF1 (positive regulation of viral transcription; Any process that activates or increases the frequency, rate or extent of viral transcription. (Gene Ontology, GO_0050434))
CCR2, GPR183 (regulation of astrocyte chemotaxis; Any process that modulates the frequency, rate or extent of astrocyte chemotaxis. (Gene Ontology, GO_2000458))
AZIN1, AZIN2, OAZ3 (regulation of polyamine transmembrane transport; Any process that modulates the frequency, rate or extent of polyamine transmembrane transport. (Gene Ontology, GO_1902267))
FOXA2, GCKR, MIDN, PRKN (negative regulation of hexokinase activity; Any process that stops, prevents or reduces the frequency, rate or extent of hexokinase activity. (Gene Ontology, GO_1903300))
PARK7 (regulation of L-dopa biosynthetic process; Any process that modulates the frequency, rate or extent of L-dopa biosynthetic process. (Gene Ontology, GO_1903195))
ADRB2, HTT, SPTLC1, SPTLC2 (positive regulation of lipophagy)
SIRT7 (positive regulation of transcription involved in exit from mitosis; Any process that increases the frequency, rate or extent of transcription as the cell leaves M phase. M phase is the part of the mitotic cell cycle during which mitosis and cytokinesis take place. (Gene Ontology, GO_0007072))
C6orf89, CAMK2D, PRKD1, PRKD2, SIRT6, VEGFA (regulation of histone deacetylase activity; Any process that modulates the frequency, rate or extent of histone deacetylase activity. (Gene Ontology, GO_1901725))
TERF1, TERF2 (negative regulation of exonuclease activity)
CAMK2A (peptidyl-threonine autophosphorylation)
SMAD5, TMBIM1 (negative regulation of Fas signaling pathway; Any process that stops, prevents or reduces the frequency, rate or extent of Fas signaling pathway. (Gene Ontology, GO_1902045))
APOD, EFEMP2, PLAU, SERPINE1 (regulation of smooth muscle cell-matrix adhesion; Any process that modulates the frequency, rate or extent of smooth muscle cell-matrix adhesion. (Gene Ontology, GO_2000097))
ERCC1, ERCC4 (telomeric DNA-containing double minutes formation)
TIRAP (regulation of interleukin-15 production; Any process that modulates the frequency, rate, or extent of interleukin-15 production. (Gene Ontology, GO_0032658))
FOXP1, IL6 (regulation of interleukin-21 production)
CD300A (negative regulation of membrane invagination)
CFAP58, DNAH11, DNAAF11, ODAD4 (protein localization to motile cilium)
ABL1, BICD1 (negative regulation of phospholipase C activity; Any process that stops, prevents or reduces the frequency, rate or extent of phospholipase C activity. (Gene Ontology, GO_1900275))
ATOH8, BTG1, TMEM100, VEZF1 (positive regulation of endothelial cell differentiation; Any process that activates or increases the frequency, rate or extent of endothelial cell differentiation. (Gene Ontology, GO_0045603))
ACSL3 (regulation of phosphatidylcholine biosynthetic process; Any process that modulates the frequency, rate or extent of phosphatidylcholine biosynthetic process. (Gene Ontology, GO_2001245))
NTRK2 (trans-synaptic signaling by neuropeptide)
SLC25A1 (mitochondrial citrate transmembrane transport)
C5AR2, DPP4, SLIT2, TNFAIP6 (negative regulation of granulocyte chemotaxis; Any process that decreases the rate, frequency or extent of granulocyte chemotaxis. Granulocyte chemotaxis is the movement of a granulocyte in response to an external stimulus. (Gene Ontology, GO_0071623))
ABCA2, ORMDL1, ORMDL2, ORMDL3, SPHK1 (negative regulation of sphingolipid biosynthetic process; Any process that decreases the rate, frequency or extent of sphingolipid biosynthesis. Sphingolipid biosynthesis is the chemical reactions and pathways resulting in the formation of sphingolipids, any of a class of lipids containing the long-chain amine diol sphingosine or a closely related base (a sphingoid). (Gene Ontology, GO_0090155))
